Organism: Homo sapiens
Source: DSigDB
Evidence: approved drug, PubChem bioassay activity

Targets (7):
- CYP1A2 (cytochrome P450 family 1 subfamily A member 2)
- CYP2C19 (cytochrome P450 family 2 subfamily C member 19)
- CYP2C9 (cytochrome P450 family 2 subfamily C member 9)
- CYP2D6 (cytochrome P450 family 2 subfamily D member 6 (gene/pseudogene))
- CYP3A4 (cytochrome P450 family 3 subfamily A member 4)
- ESR1 (estrogen receptor 1): Potency 11.8832 uM
- MMP9 (matrix metallopeptidase 9): IC50 5.215 uM

Compound: busulfan
